Organism: Canis lupus familiaris
Source: Gene Ontology annotations
Aspect: biological process
Evidence codes: IEA electronic annotation

Genes annotated directly: involved in, IEA (7):
- A0A8I3MKX3
- FUT7 (fucosyltransferase 7)
- RARRES2 (retinoic acid receptor responder 2)
- MZB1 (marginal zone B and B1 cell specific protein)
- OGT (O-linked N-acetylglucosamine (GlcNAc) transferase)
- SESN3 (sestrin 3)
- VWA2 (von Willebrand factor A domain containing 2)

Further genes annotated to more specific terms (28):
BLVRB C1QTNF12 CTSD CUL7 ERFE FBXW8 GRB10 GRB14 GSK3A IGF2 INPP5K INS IRS1 MSTN NCK1 NR1H4 PID1 PIP4K2A PIP4K2B PRKCD PRKCZ PTPN1 PTPRE RPS6KB1 SORL1
TRIB3 TSC2 ZBTB7B

GO term: regulation of insulin receptor signaling pathway
Any process that modulates the frequency, rate or extent of insulin receptor signaling.
Identifier: GO:0046626
Synonyms: regulation of insulin receptor signalling pathway
Parent terms: is a regulation of signal transduction
Regulates: regulates insulin receptor signaling pathway
Child terms with annotated genes: negative regulation of insulin receptor signaling pathway (18); positive regulation of insulin receptor signaling pathway (10)
